Transcription factor: ELF2 (E74 like ETS transcription factor 2)
Species: Homo sapiens
Database: ChEA3 tissue library, breast
Content: genes co-expressed with the factor in samples of this tissue

Co-expressed genes (299):
PRDM13, RPL7P34, OR1J1, KRT2, RP13-130D24.1, CCDC60, GPR21, TRIM73, KCNMB2, RP11-6L6.2, OR52E8, OR52Z1, EEF1A1P32, AC108938.5, RP11-308N19.5, RP11-452K12.6, OR52E5, NRXN1, TRPM3, RP11-368M16.10, FAM27E3, RNF157, RCVRN, RP11-558F24.2, CFAP65,
KDM3A, SYT2, CTNND2, FDPSP6, VAX1, RP11-494M8.1, RP11-249L12.1, AP1B1P1, RP11-747I9.1, SPRR2F, OR52N4, RHOH, HSPD1P14, ABHD17AP4, UBQLN3, SLC16A6P1, RAPGEF6, RP11-265B8.5, MTCO1P6, OR52H2P, RP11-384B12.2, CACYBPP1, SIGLEC7, RP1-142F18.2, RP11-235D19.4,
RP11-40H19.1, RP5-967N21.2, FAM186B, MTCO2P6, MAP2K4P1, GPR45, DNAJC19P9, OR2S2, PTTG2, OR2AT2P, ARMH4, OR4C2P, AP004289.2, CACNA1I, RP11-703P11.1, RP1-127L4.10, RP11-548K12.12, RP11-468N14.6, ATG3P1, PIGPP2, AMELY, MIPEPP2, OR5D3, AC008173.1, MTND6P1,
GAPDHP34, RPS15AP7, OR9M1P, SIGLEC17P, OR4S2, OR13C7, OR10J1, OR4D2, RP11-125H8.1, OR7G15P, CIMIP7, OR4C50P, AC012497.2, OR10AB1P, C11orf42, ZNF736P9Y, RPA2P2, SLCO3A1, OR2M7, RP11-432M8.1, OR1L6, PRSS58, MIX23P2, RP11-30P21.2, CTD-2533K21.3,
THAP6, OR2AM1P, RP11-611O2.2, ADAM1B, TPM3P3, PM20D1, KCNJ18, PIGL, CTD-2620I22.2, PABPC1L2A, ADRA1A, SMAD2, RP11-632K21.3, OR7G3, SHISAL2A, SOX30, PGAM1P5, RBM17P3, RP11-147B8.1, FSHB, TET2, S100PBP, GPR6, IGLV8OR8-1, OR4D1,
OR7E148P, RP11-548K12.13, LEKR1, HK2P1, RPS23P1, C16orf90, OR2T34, OR8T1P, OR11H4, RTL1, OR3A1, RP11-560I19.2, OR10J8P, CCDC70, USF2, OR52K3P, BX004987.1, OR2F1, OR10J3, BMS1P21, CTD-2245F17.3, MT1JP, RBM22P12, CTD-2270N23.1, OR4D7P,
EEF1A1P42, OR2D2, BTF3P11, KCTD8, LHX5, TSKS, SPRR2B, HOXA6, DUSP26, RP11-252A24.2, ENO4, DUX4L4, AC006026.9, CTD-2613O8.1, OR8C1P, COX6CP2, BHLHE22, TAAR8, RP11-466F5.6, SAP18P2, RP11-735A19.2, CAMKV, SLC10A4, FMO6P, CYP26A1,
RP11-241F15.5, GJA8, SERTM1, UBN2, HMX3, RP11-173G21.1, C22orf31, EEF1A1P33, IFITM5, OR7C2, OR5AP1P, CCL15, KDM4E, CNGA2, NPM1P10, MRPS11P1, CTD-2290P7.1, ZBTB37, NAB2, ATP1B2, LHFPL5, FOXB2, CH507-210P18.3, KLK13, ATAD2B,
ASIC5, RP11-306K13.1, HNRNPCP3, PCM1, PCDHGA6, HROB, ZRANB3, RP11-178D12.2, OR7A3P, PRKACG, SSU72L6, PABPC1P11, CCSER1, ZNF347, SCN7A, KCNG2, CRYBA1, CEP350, BRD7P2, RP11-456N14.6, USP9YP3, ZNF250, RABEPKP1, LCN15, DNAI1,
GTF3AP1, OR2AT1P, RPL7AP6, DLG4, HCFC2, RP4-576H24.4, KLF7P1, NTRK3, OR52U1P, TRAV13-2, SPATC1, EEF1A1P27, PHC3, HNRNPCP7, TULP1, VEZF1P1, NDFIP1P1, EGFEM1P, NDUFS8, RP11-33B1.1, NCOA2, TCP11X3P, AC005559.3, RP11-69L16.5, NYAP1,
HPCA, PITPNM2, OR10J2P, TOPAZ1, NPM1P17, TOGARAM1, RP11-730A19.5, PGAM2, PDE11A, AC092573.2, RPSAP44, RP11-10O17.1, LRIG2, GABRA6, ACOD1, ZNF124, AKR1B10P2, GGT7, KIF19, RASL10B, FEV, R3HDM2P2, SNX29, SAMD7, CA6,
RANBP10, KCNN2, RP11-603K19.1, ANKRD44, OR11H7, PNPT1, TMPPE, RPS3P2, CTDSPL2, MBD5, C1QL4, SOX14, MYBPC2, CTD-2054N24.1, TYW5, TTC9B, SIRPAP1, RP11-384B12.3, AC115115.4, RP11-407P18.1, SRGAP3, ZNF595, RP11-154P18.2, CBL
